Organism: Gallus gallus
Source: Gene Ontology annotations
Aspect: molecular function
Evidence codes: IEA electronic annotation

Genes annotated directly (3):
- CMKLR1 (chemerin chemokine-like receptor 1): enables, IEA
- GPR1 (G protein-coupled receptor 1): enables, IEA
- ADIPOR1 (adiponectin receptor 1): enables, IEA

GO term: adipokinetic hormone receptor activity
Combining with an adipokinetic hormone to initiate a change in cell activity. Adipokinetic hormones (AKHs) are protein or peptide hormones that are important for sugar and fat homeostasis in metazoa. In insects, they mobilize sugar and lipids from the insect fat body during energy-requiring activities such as flight and locomotion. They also contribute to hemolymph sugar homeostasis.
Identifier: GO:0097003
Synonyms: AKH receptor activity
Parent terms: is a protein-hormone receptor activity
